Organism: Homo sapiens
Source: Harmonizome dataset HMDB Metabolites of Enzymes
Set type: metabolite
Association: protein-metabolite associations by manual literature curation
Measurement: association by literature curation

Genes (34):
- CD36 (CD36 molecule (CD36 blood group))
- CEL (carboxyl ester lipase)
- PNLIPRP1 (pancreatic lipase related protein 1)
- CPT1B (carnitine palmitoyltransferase 1B)
- MOGAT3 (monoacylglycerol O-acyltransferase 3)
- CPT2 (carnitine palmitoyltransferase 2)
- PNPLA3 (patatin like domain 3, 1-acylglycerol-3-phosphate O-acyltransferase)
- APOB (apolipoprotein B)
- DGAT1 (diacylglycerol O-acyltransferase 1)
- DGAT2 (diacylglycerol O-acyltransferase 2)
- SLC27A1 (solute carrier family 27 member 1)
- APOC3 (apolipoprotein C3)
- LIPE (lipase E, hormone sensitive type)
- PNPLA4 (patatin like domain 4, phospholipase and triacylglycerol lipase)
- MOGAT2 (monoacylglycerol O-acyltransferase 2)
- CES1 (carboxylesterase 1)
- APOA1 (apolipoprotein A1)
- LIPA (lipase A, lysosomal acid type)
- LIPC (lipase C, hepatic type)
- MTTP (microsomal triglyceride transfer protein)
- CPT1A (carnitine palmitoyltransferase 1A)
- LPL (lipoprotein lipase)
- APOA5 (apolipoprotein A5)
- LIPG (lipase G, endothelial type)
- APOE (apolipoprotein E)
- LIPF (lipase F, gastric type)
- MGLL (monoglyceride lipase)
- PLB1 (phospholipase B1)
- PNLIPRP2 (pancreatic lipase related protein 2 (gene/pseudogene))
- APOA4 (apolipoprotein A4)
- MOGAT1 (monoacylglycerol O-acyltransferase 1)
- CETP (cholesteryl ester transfer protein)
- PNLIP (pancreatic lipase)
- P4HB (prolyl 4-hydroxylase subunit beta)

Gene list: TG(15:0/20:2n6/18:3(9Z,12Z,15Z))
Link: http://www.hmdb.ca/metabolites/HMDB43475
